# inverted papilloma

Organism: Rattus norvegicus
Source: Alliance of Genome Resources disease annotations
Evidence codes: IEA electronic annotation

A mucosal tumor of the urinary bladder or nasal cavity in which proliferating epithelium is invaginated beneath the surface and is more smoothly rounded than in other papillomas. (Stedman, 25th ed)

Associated genes (4):
- Cdkn1a (cyclin-dependent kinase inhibitor 1A): marker via orthology, IEA based on CDKN1A (Hsa)
- Hgf (hepatocyte growth factor): marker via orthology, IEA based on HGF (Hsa)
- Kdr (kinase insert domain receptor): marker via orthology, IEA based on KDR (Hsa)
- Vegfa (vascular endothelial growth factor A): marker via orthology, IEA based on VEGFA (Hsa)

Identifier: DOID:3179
Synonyms: Inverted Papillomas; squamous cell inverted papilloma
Parent terms: is a papilloma
